GOBP_LEUKOCYTE_MEDIATED_IMMUNITY
Homo sapiens, MSigDB 2026.2.Hs, GO biological process

leukocyte mediated immunity

Exact source: GO:0002443

Members (402):
ACE, ADAM17, ADGRE2, ADORA3, AGER, AHR, AIRE, ANXA3, AP1G1, ARG1, ARID5A, ARL8B, ARRB2, AZGP1, AZU1, B2M, BATF, BST2, BTK, BTLA, BTN3A2, BTN3A3, C1QA, C1QB, C1QC,
C1R, C1S, C2, C3, C4A, C4BPA, C4BPB, C5, CADM1, CALHM6, CARD9, CBL, CCL3, CCR2, CCR6, CD160, CD177, CD19, CD1A, CD1B, CD1C, CD1D, CD1E, CD2, CD226,
CD27, CD274, CD300A, CD40, CD40LG, CD46, CD55, CD7, CD70, CD74, CD80, CD81, CD84, CD8A, CEACAM1, CEBPG, CHGA, CLC, CLCF1, CLEC12B, CLEC2A, CLEC7A, CLNK, CORO1A, CR1,
CR1L, CR2, CRK, CRTAM, CSF2RB, CTSC, CTSG, CTSH, CX3CR1, CYRIB, DAO, DDX1, DDX21, DENND1B, DHX36, DNASE1, DNASE1L3, ELANE, EMP2, EXOSC3, EXOSC6, F2, F2RL1, FADD, FBXO38,
FCAR, FCER1A, FCER1G, FCER2, FCGR1A, FCGR1BP, FCGR2A, FCGR2B, FCGR2C, FCGR3A, FCGR3B, FCMR, FCRLB, FERRY3, FES, FGR, FOXJ1, FOXP3, FUT7, FZD5, GAB2, GATA1, GATA2, GATA3, GNAI1,
GNAQ, GNL1, GPR15LG, GRB2, GRP, GSDMB, GZMB, HAVCR2, HCST, HFE, HLA-A, HLA-B, HLA-C, HLA-DRA, HLA-DRB1, HLA-DRB3, HLA-E, HLA-F, HLA-G, HLA-H, HMCES, HMGB1, HSPD1, ICAM1, IFNA2,
IFNB1, IGHA1, IGHA2, IGHD, IGHE, IGHG1, IGHG2, IGHG3, IGHG4, IGHV1-18, IGHV1-24, IGHV1-3, IGHV1-45, IGHV1-58, IGHV1-69, IGHV1-69-2, IGHV1-69D, IGHV2-26, IGHV2-5, IGHV2-70, IGHV2-70D, IGHV3-11, IGHV3-13, IGHV3-15, IGHV3-16,
IGHV3-20, IGHV3-21, IGHV3-23, IGHV3-30, IGHV3-33, IGHV3-35, IGHV3-38, IGHV3-43, IGHV3-48, IGHV3-49, IGHV3-53, IGHV3-64, IGHV3-64D, IGHV3-66, IGHV3-7, IGHV3-72, IGHV3-73, IGHV3-74, IGHV4-28, IGHV4-31, IGHV4-34, IGHV4-39, IGHV4-4, IGHV4-59, IGHV4-61,
IGHV5-10-1, IGHV5-51, IGHV6-1, IGHV7-4-1, IGHV7-81, IGHV8-51-1, IGKC, IGLC1, IGLC2, IGLC3, IGLC6, IGLC7, IGLL1, IGLL5, IL10, IL12A, IL12B, IL12RB1, IL18, IL18R1, IL1B, IL1R1, IL21, IL21R, IL23A,
IL23R, IL2RB, IL2RG, IL4, IL40, IL4I1, IL6, IL6R, IL9R, INPP5D, IRAK4, ITGAM, ITGB2, JAG1, JAGN1, JAK3, KIF5B, KIR2DL4, KIR3DL1, KIT, KLHL22, KLRB1, KLRC1, KLRC2, KLRC3,
KLRC4, KLRC4-KLRK1, KLRD1, KLRF2, KLRK1, KMT2E, KMT5B, KMT5C, LAG3, LAMP1, LEP, LGALS9, LIG4, LILRB1, LILRB4, LYN, LYST, MAD2L2, MALT1, MAP3K7, MAPK3, MAVS, MICA, MILR1, MLH1,
MPO, MR1, MRGPRX2, MSH2, MSH6, MYO1G, NBN, NCKAP1L, NCR1, NCR3, NECTIN2, NECTIN4, NFKBIZ, NKG7, NLRP3, NMU, NOD2, NOS2, NR4A3, PARP3, PAXIP1, PCYOX1L, PCYT1A, PDCD1, PDPK1,
PIK3C3, PIK3CB, PIK3CD, PIK3CG, PIK3R1, PIK3R6, PLA2G1B, PLA2G3, PLCG2, PLEKHM2, PMS2, PRF1, PRKAA1, PRKCZ, PTPRC, PVR, RAB44, RAC2, RAET1E, RAET1G, RAET1L, RASGRP1, RASGRP4, RFTN1, RIF1,
RIGI, RIPK3, RNF168, RNF8, RSAD2, S100A13, SANBR, SCART1, SCIMP, SCN11A, SECTM1, SERPINB4, SERPINB9, SH2D1B, SHLD1, SHLD2, SHLD3, SLA2, SLAMF1, SLAMF6, SLAMF7, SLC11A1, SLC15A4, SLC18A2, SLC22A13,
SMAD7, SNAP23, SNX4, SPHK2, SPI1, STAP1, STX11, STX4, STX7, STXBP1, STXBP2, STXBP3, SUPT6H, SUSD4, SYK, TAC1, TBX21, TFRC, TGFB1, TICAM1, TIGIT, TLR8, TNFRSF14, TNFRSF1B, TNFSF13,
TNFSF4, TP53BP1, TRAF2, TRAF3IP2, TRAF6, TREM1, TREM2, TRPM4, TUBB, TUBB4B, TYROBP, UFL1, ULBP1, ULBP2, ULBP3, UNC13D, USP5, VAMP2, VAMP7, VAMP8, VAV1, WAS, WDR1, XCL1, YWHAG,
ZBTB1, ZP3
